Organism: Mus musculus
Source: Gene Ontology annotations
Aspect: molecular function
Evidence codes: IBA biological aspect of ancestor; IDA direct assay; IEA electronic annotation; IMP mutant phenotype; ISO sequence orthology

Genes annotated directly (2):
- Ido1: enables, IBA; ISO; IEA
- Ido2: enables, IDA PMID:17499941; IMP PMID:17671174; IBA; IEA; 1 more

GO term: indoleamine 2,3-dioxygenase activity
Catalysis of the reaction: D-tryptophan + O2 = N-formyl-D-kynurenine.
Identifier: GO:0033754
Parent terms: is a oxidoreductase activity, acting on single donors with incorporation of molecular oxygen, incorporation of two atoms of oxygen
